Organism: Mus musculus
Source: singleCellBase
Tissue: Neural crest

Markers, PMID 31171666 (2):
Prrx1, Twist1

Cell type: Mesenchymal cells, Neural crest
Papers: Spatiotemporal structure of cell fate decisions in murine neural crest
